Square face
Homo sapiens, Human Phenotype Ontology gene annotations

Facial contours, as viewed from the front, show a broad upper face/cranium and lower face/mandible, creating a square appearance.

Identifier: HP:0000321
Synonyms: Square facial shape; Square facies
Parent terms: is a Abnormal facial shape

Genes with this phenotype in their diseases (16):
- ADAMTSL1 (ADAMTS like 1): Microcephaly-facial dysmorphism-ocular anomalies-multiple congenital anomalies syndrome (ORPHA:521445, frequent)
- CHD7 (chromodomain helicase DNA binding protein 7): CHARGE syndrome (OMIM:214800)
- CREBBP (CREB binding lysine acetyltransferase): Menke-Hennekam syndrome 1 (OMIM:618332, 10/24)
- EP300 (EP300 lysine acetyltransferase): Menke-Hennekam Syndrome 2 (OMIM:618333, 1/2)
- HIVEP2 (HIVEP zinc finger 2): intellectual developmental disorder, autosomal dominant 43 (OMIM:616977, 1/6)
- IFT57 (intraflagellar transport 57): orofaciodigital syndrome 18 (OMIM:617927)
- KDM5B (lysine demethylase 5B): intellectual developmental disorder, autosomal recessive 65 (OMIM:618109, 2/3)
- KDM6B (lysine demethylase 6B): neurodevelopmental disorder with coarse facies and mild distal skeletal abnormalities (OMIM:618505, 3/3)
- KLHL20 (kelch like family member 20): neurodevelopmental disorder with early-onset seizures, facial dysmorphism, and behavioral abnormalities (OMIM:621390, 1/1)
- LIFR (LIF receptor subunit alpha): Stüve-Wiedemann syndrome 1 (OMIM:601559, 1/6)
- MYCN (MYCN proto-oncogene, bHLH transcription factor): Megalencephaly-Polydactyly Syndrome (OMIM:620748, 1/1)
- OSTM1 (osteoclastogenesis associated transmembrane protein 1): autosomal recessive osteopetrosis 5 (OMIM:259720, 1/3)
- PUF60 (poly(U) binding splicing factor 60): 8q24.3 microdeletion syndrome (ORPHA:508488, frequent); 8q24.3 microdeletion syndrome (OMIM:615583, 5/6)
- RAI1 (retinoic acid induced 1): Smith-Magenis syndrome (OMIM:182290, 2/2); Smith-Magenis syndrome (ORPHA:819, frequent)
- SETD1B (SET domain containing 1B, histone lysine methyltransferase): intellectual developmental disorder with seizures and language delay (OMIM:619000, 1/2)
- WAC (WW domain containing adaptor with coiled-coil): Facial dysmorphism-developmental delay-behavioral abnormalities syndrome due to WAC point mutation (ORPHA:466950, frequent)
